microRNA set: necroptotic process (GO:0070266)
Species: Rattus norvegicus
Database: miEAA, GO Annotations indirect mature

microRNAs (8):
rno-let-7i-5p rno-miR-130b-3p rno-miR-181a-5p rno-miR-21-5p rno-miR-30a-5p rno-miR-30b-5p rno-miR-30c-5p rno-miR-34a-5p
